Organism: Caenorhabditis elegans
Source: Gene Ontology annotations
Aspect: biological process
Evidence codes: IBA biological aspect of ancestor

Genes annotated directly (1):
- mcm-6: involved in, IBA

Further genes annotated to more specific terms (8):
- evl-18 (Cell division control protein 45 homolog)
- lig-1 (DNA ligase 1)
- mcm-2
- mcm-3
- mcm-4
- pola-1 (DNA polymerase)
- psf-1
- rad-51 (DNA repair protein RAD51 homolog)

GO term: mitotic DNA replication
Any nuclear DNA replication that is involved in a mitotic cell cycle.
Identifier: GO:1902969
Synonyms: DNA replication involved in S phase involved in mitotic cell cycle; DNA replication involved in S-phase involved in mitotic cell cycle; mitotic cell cycle DNA replication; mitotic nuclear cell cycle DNA replication
Parent terms: is a nuclear DNA replication; is a mitotic cell cycle process
Child terms with annotated genes: mitotic DNA replication initiation (4); mitotic DNA replication preinitiation complex assembly (1); DNA strand elongation involved in mitotic DNA replication (1); Okazaki fragment processing involved in mitotic DNA replication (1); mitotic DNA replication maintenance of fidelity (1)
